Organism: Mus musculus
Source: Gene Ontology annotations
Aspect: biological process
Evidence codes: IEA electronic annotation; IMP mutant phenotype; ISO sequence orthology

Genes annotated directly (2):
- Trpa1 (transient receptor potential cation channel, subfamily A, member 1): involved in, ISO; IEA
- Tshz3 (teashirt zinc finger family member 3): involved in, IMP PMID:18776146

GO term: ureteric peristalsis
A wavelike sequence of involuntary muscular contraction and relaxation that passes along the ureter, impelling the contents onwards. The ureter is one of a pair of thick-walled tubes that transports urine from the kidney pelvis to the urinary bladder.
Identifier: GO:0072105
Parent terms: is a ureter smooth muscle contraction; is a peristalsis
